defense response to virus
Homo sapiens, Harmonizome dataset GO Biological Process Annotations 2025

Reactions triggered in response to the presence of a virus that act to protect the cell or organism. (Gene Ontology, GO_0051607)

Link: http://amigo.geneontology.org/amigo/term/GO:0051607
Set type: biological process
Association: gene-biological process associations from curated gene annotations
Measurement: association by literature curation

Genes (199):
ABCC9, ACOD1, AGBL4, AGBL5, AICDA, AIM2, AKAP1, APOBEC3A_B, APOBEC3B, APOBEC3C, APOBEC3D, APOBEC3F, APOBEC3G, APOBEC3H, ATAD3A, ATG7, AZIN2, AZU1, BCL2, BCL2L1, BNIP3, BNIP3L, BPIFA1, BST2, CARD8,
CASP1, CD207, CGAS, CLPB, CNOT7, CXADR, CXCL10, DDIT4, DDX56, DDX60, DDX60L, DHX15, DHX16, DHX58, DUS2, EIF2AK2, EXOSC4, EXOSC5, F2RL1, FADD, FCN3, G3BP1, GARIN5A, GBP2, GBP5,
GBP7, GPNMB, IFI16, IFI27, IFI44L, IFI6, IFIH1, IFIT1, IFIT1B, IFIT2, IFIT3, IFIT5, IFITM1, IFITM2, IFITM3, IFNA2, IFNAR2, IFNB1, IFNE, IFNL1, IFNL2, IFNL3, IFNL4, IFNLR1, IKBKE,
IL21, IL6, IRF1, IRF2, IRF3, IRF7, ISG15, ISG20, LILRB1, LYST, MAP3K14, MARCHF2, MAVS, MBL2, MICA, MID2, MLKL, MORC3, MOV10, MX1, MX2, MYD88, NCBP1, NCBP3, NCK1,
NDUFAF4, NLRC5, NLRP1, NLRP6, NLRP9, NMBR, NT5C3A, OAS1, OAS2, OAS3, OASL, OPRK1, OTUD4, PDE12, PHB1, PHB2, PLA2G10, PLSCR1, PMAIP1, PML, PQBP1, PRKRA, PTPRC, PYCARD, RAB2B,
RELA, RIGI, RIPK3, RNASE1, RNASE2, RNASE6, RNASEL, RNF103-CHMP3, RNF135, RNF185, RPSA, RSAD2, RTP4, SAMHD1, SENP7, SERINC3, SERINC5, SETD2, SHFL, SLFN11, SLFN13, SMARCA5, STAT1, STAT2, STING1,
TANK, TBK1, TBKBP1, TLR2, TLR3, TLR7, TLR8, TLR9, TMEM120A, TNF, TRAF3, TRAF6, TRIM11, TRIM13, TRIM15, TRIM21, TRIM25, TRIM26, TRIM28, TRIM31, TRIM32, TRIM35, TRIM41, TRIM5, TRIM52,
TRIM56, TRIM6-TRIM34, TRIM7, TRIM8, TTC4, UAP1, UBE2N, UBE2W, UBL7, USP18, USP20, USP27X, USP29, USP44, UXT, VAPB, ZBP1, ZCCHC3, ZDHHC1, ZDHHC11, ZDHHC11B, ZMYND11, ZNF395, ZNFX1
